# Schizoaffective Disorder

Organism: Homo sapiens
Source: Enrichr library GeDiPNet 2023
Set type: genes associated with a disease
Resource: http://gedipnet.bicnirrh.res.in/

Genes (64):
ACTL7A, ARHGEF10L, ATP6V1E2, AVP, BDNF, C11orf21, C9orf72, CABLES1, CALR, CCDC102B, CPLX1, CPLX2, CSMD1, DRD5, ERVW-4, GABRA4, GABRB1, GIGYF1, GRIA1, GRIN1, HTR1B, HTR2A, IPO8, ITIH1, KSR2,
LINC02109, LINC02822, LMO7, LTN1, MAD1L1, MED15, MYT1, NEUROG1, NPAS2, NPY, NR3C1, NRXN3, NTRK1, PCDH12, PCLO, PDGFRB, PLA2G4A, PLCB4, PRKCA, PVALB, RAD21, RBM12, RGS6, RPN2, SAT1,
SCN3B, SDCCAG8, SELENBP1, SLC8A1-AS1, SNAP25, SST, STAB2, STX2, SULT4A1, TCF7L2, TMPRSS5, UTP23, UXS1, ZNF740
